# HPAC

Organism: Homo sapiens
Source: Harmonizome dataset COSMIC Cell Line Gene Mutation Profiles
Set type: cell line
Association: gene-cell line associations by mutation of gene in cell line
Measurement: gene mutation by data aggregation

Genes (378):
COL22A1, NLRP12, LIPT1, ABHD16A, UNC79, ZNF700, PREX2, AFF3, ADAMTSL2, NADK, EIF4G3, GDNF, ZNF506, VNN1, TXNDC11, GLCCI1, TNRC6B, OR1S1, DMP1, LIG1, CACNB2, CACNA1S, DCUN1D1, WAPL, NOSIP,
BNC2, GXYLT2, ARNT2, SH3BP5L, CDKAL1, TSGA10, SMURF1, INPPL1, RBM27, OR2W3, FANCI, TRPC3, FRG2C, BIRC7, KRT40, NBPF3, SPATC1, CCDC159, ITGAM, IPO11, DYDC2, LSR, OBSCN, PRODH2, SLC20A1,
LMX1A, ATAD5, MFSD1, PCDHAC1, COL5A1, PRICKLE2, PLP1, LEPR, TAS2R3, ZBBX, NUMA1, FAM234B, CACNA1I, SNAPC4, FER1L6, INTS5, ZNF229, ABCD2, ARID1A, PRDM15, PPP6R2, WASL, ATP10B, DIS3L, SULT1C4,
KIAA1671, NRXN3, ABCC2, ABI2, KRTAP1-3, KLF6, LRRK1, ZNF418, USP19, MAP7D3, CYP2A7, KRAS, MYH14, EPHA6, PROM1, SNED1, CASD1, CNTN6, USP24, IL12A, ADNP, MYBBP1A, DSCAM, AKT3, HOOK3,
MXRA8, TTC3, RALGDS, TPD52, MMD, NF1, SLC4A1AP, FBN2, CYP4F3, KDM6A, CYP27C1, HNRNPUL1, PPRC1, CTHRC1, GALNT15, ST18, AGBL1, RNGTT, ANKRD53, NIPBL, RAPGEF4, COG1, SH2D7, ATRX, KATNA1,
IGLON5, ZNF350, LRCH2, ZHX3, FOCAD, LUZP1, LRFN1, GREB1, HYDIN, SEMA6C, ARHGAP32, TTN, ST14, ZNF107, DAG1, KCNK5, CXCL12, TNFRSF1A, MUC5AC, SLC13A3, SOCS5, STXBP6, TP53, ZNF599, PKD1L1,
TPR, L1CAM, CD84, RNF144A, KIFC2, PLA2G4D, ZNF717, SELPLG, USP43, RPL5, GALM, CCDC74A, DRD3, FCHO2, AKNA, PCDHA2, KLC3, CIRBP, PTPRJ, CELA2B, LRP1, TTC31, RAPGEF2, FRMPD4, TREM1,
CAMK2B, CNTNAP3B, UCHL1, ZSCAN12, PTK6, BAIAP3, SCN1A, EZR, ARG2, ZMYND8, ACSBG1, CRAMP1, CDKN2A, GBA1, OR13J1, DOK7, COLEC11, SORCS3, CATSPERT, OBP2A, FTMT, SPATA31D1, ACVR1B, DNAH9, BTNL3,
PCLO, TSPAN10, PKD1L2, ZNF80, PALS1, JARID2, SGSM2, DUSP16, YIPF4, NAPRT, MUC17, TMEM132C, LTBP4, ROR1, MUC5B, MTUS1, PCIF1, OR2AP1, USH2A, TRIM67, CCR9, JAK1, NALCN, ADCK1, TTC24,
KLRC3, CDC42BPG, CYP2C8, TMEM168, TECPR1, PTGIS, OLAH, RANBP1, MFF, RC3H1, ABCA3, KRT76, DRC4, RALGAPB, KIF26B, PDE3B, AKAP9, MAD1L1, FARP1, MYO9B, PTGFR, CORO2B, CERKL, TMEM63B, SLC2A13,
PLEKHG4B, ADD2, NFAT5, ZBTB49, CHRNA1, PATE1, WDFY3, SYCP2, WASHC2C, SAMSN1, CEP162, CSMD3, KLHL5, ZNF571, PDZRN3, IPO8, ANGPTL2, TPST2, HLA-C, GSDMD, EPPK1, PIK3CA, OR2A4, FAM47B, HRG,
PODN, MICB, KRTAP20-4, OR7A2P, OR2G2, TRPM7, SAMD9L, FKBP9, ATP2A1, CRTAC1, CYP4F2, FPR2, KCNT2, TELO2, ERF, SMAD4, TMTC4, MUC4, GABPA, MYO18B, ZNF536, CEP152, CTNND2, ZDHHC18, RANBP2,
GRIN3A, PARP16, WASH4P, GLI3, ESCO1, ARHGAP27, DNAH6, TMEM109, PGBD5, CPSF1, TNFSF9, GRXCR1, OR4K13, HDAC9, KCNJ3, LRP3, MARCHF3, PRKCG, COL3A1, PUSL1, DCP1B, PRRC2C, ZFAND5, GRIA2, FAM110A,
MYO15A, SIPA1L3, WIPF1, DGKG, DMRTC2, SPATA31D4, DNAH5, CLCN5, EPHB2, RMND1, PCDHGA4, LRRIQ4, NFATC2, GBE1, LRRIQ1, FANK1, SVIL, MYH7, NLRP10, OR5W2, CYP11B1, RBMS3, ODAD2, MUC19, HLA-A,
ACADL, ABCD4, NCOA3, MYH13, SLC9A1, MIDN, IL36R, DNMT3B, ASPSCR1, SPP1, SCFD2, MAGI1, HNRNPH3, CATSPERD, RICTOR, MICAL2, GAREM1, ACP4, SIDT2, RBM15B, LCMT2, ZNF451, FCGBP, ZNF580, RPL18A,
SAMD4B, NGLY1, SCN2A
